Organism: Drosophila melanogaster
Source: TargetScan Fly 7.2
Method: predicted from conserved seed matches in 3' UTRs; 8mer sites are usually the strongest, then 7mer-m8 and 7mer-A1

Predicted targets whose best site is 7mer-a1 (11):
CG12728, kn, Pkc53E, Pde6, CG10055, Hsl, Usp20-33, Bx, mei-P26, CG10165, Mnn1

Predicted targets whose best site is 7mer-m8 (32):
CG7881 spen Pepck2 CCAP-R Gem3 TTLL15 CG4577 CG12402 PsGEF Cap-H2 Dop1R1 CG13631 para CG46321 toc rib CG12912 Teh1 CG10663 CG6686 CG10600 CG31064 CalpB CG11360 chn
CG32262 Fs Orp8 wb CG11970 sca CG12715

Predicted targets whose best site is 8mer (12):
beat-IIIa, CG13559, CG14435, CG34354, CG9515, Ero1L, fus, Gnptab, Hipk, Imp, mub, tai

microRNA family: miR-282-5p
